Organism: Mus musculus
Source: miEAA, miRBase Seed family mature

microRNAs (1):
- mmu-miR-3109-5p

microRNA set: AUGGAUG
